Set: MP_ABNORMAL_THYMUS_PHYSIOLOGY
Species: Mus musculus
Database: MSigDB 2026.2.Mm, Mammalian Phenotype Ontology
Description: any functional anomaly of the primary lymphoid organ that is required for immune system development
Exact source: MP:0003763

Members (83):
Fyn, Stat3, Ccnt1, Bcl11b, Fas, Bcl2, Aire, Klf13, Cdk6, Cyrib, Trp73, Il21r, Traf2, Ptpn2, Tmem109, Nfatc2, Dnmt3b, Nfkb2, Il6st, Mdm4, Map2k6, Runx1, Rps27l, Faim, Casp9,
Pnp, Rorc, Perp, Braf, Gt(ROSA)26Sor, Il2, Cbx4, Tle4, Lcp2, Lat, Lck, Cops6, Bmi1, Rap1gds1, Tiparp, Dtx1, Was, Coro1a, Usp4, Rnf8, Nfkbid, Itpkb, Cdkn1a, Lrrc8a, Cd247,
Stub1, Zap70, Nhej1, Bcl2l11, Ptpn22, Birc6, Polg, Mdm2, Ing1, Stk38, Smad3, Trp53, Cftr, Il2rg, Ptprc, Ikzf1, Lcn2, Ets1, Cacna2d2, Cacnb4, Parl, Hr, Pole3, Lig1, Ripk1,
Esr1, St14, Orai1, Nr3c1, Twsg1, Il15ra, Prkdc, Lama2
